severe congenital neutropenia 6
Drosophila melanogaster, Alliance of Genome Resources disease annotations

A severe congenital neutropenia that has material basis in homozygous or compound heterozygous mutation in the JAGN1 gene on chromosome 3p25.3.

Identifier: DOID:0112134
Synonyms: autosomal recessive severe congenital neutropenia due to JAGN1 deficiency; SCN6; severe congenital neutropenia 6, autosomal recessive
Parent terms: is a severe congenital neutropenia; is a autosomal recessive disease
Evidence codes: IEA electronic annotation

Associated genes (1):
- jagn (jagunal): implicated via orthology, IEA based on JAGN1 (Hsa)
